# somatic stem cell division

Organism: Homo sapiens
Source: Gene Ontology annotations
Aspect: biological process
Evidence codes: IEA electronic annotation; ISS sequence or structural similarity

The self-renewing division of a somatic stem cell, a stem cell that can give rise to cell types of the body other than those of the germ-line.

Genes annotated directly (3):
- CDKN2A (cyclin dependent kinase inhibitor 2A): involved in, ISS
- TGFB2 (transforming growth factor beta 2): involved in, ISS; IEA
- ZFP36L2 (ZFP36 like 2 zinc finger CCCH-type): involved in, ISS; IEA

Further genes annotated to more specific terms (2):
FUT9 POFUT3

Identifier: GO:0048103
Synonyms: somatic stem cell renewal
Parent terms: is a stem cell division
Child terms with annotated genes: neuronal stem cell division (2)
